# dentin dysplasia

Organism: Rattus norvegicus
Source: Rat Genome Database disease ontology annotations
Evidence codes: ISO sequence orthology; ISS sequence or structural similarity

A teeth hard tissue disease characterized by presence of normal enamel but atypical dentin with abnormal pulpal morphology.

Genes annotated directly (2):
- Dspp (dentin sialophosphoprotein): ISO PMID:11116156
- Ssuh2 (ssu-2 homolog): ISS from MouseDO

Further genes annotated to more specific terms (2):
- Smoc2 (SPARC related modular calcium binding 2)
- Vps4b (vacuolar protein sorting 4 homolog B)

Identifier: DOID:701
Synonyms: anomalous dysplasia of dentin; dentinal dysplasia; dentin dysplasias
Parent terms: is a teeth hard tissue disease; is a Tooth Abnormalities
Child terms with annotated genes: dentin dysplasia type IA (1); dentin dysplasia type IB (1); dentin dysplasia type IC (1); dentin dysplasia type II (1)
